Organism: Mus musculus
Source: miEAA, miRWalk GO mature

microRNAs (44):
mmu-miR-96-5p, mmu-miR-34a-5p, mmu-miR-541-5p, mmu-miR-15a-5p, mmu-miR-24-3p, mmu-miR-27b-3p, mmu-miR-9-5p, mmu-miR-199a-3p, mmu-miR-155-5p, mmu-miR-181a-5p, mmu-miR-455-3p, mmu-mir-132, mmu-miR-30c-5p, mmu-miR-362-5p, mmu-miR-214-3p, mmu-miR-134-5p, mmu-miR-18a-5p, mmu-miR-223-3p, mmu-miR-26a-5p, mmu-miR-126a-3p, mmu-miR-146a-5p, mmu-miR-34b-5p, mmu-miR-335-5p, mmu-miR-190a-5p, mmu-miR-21a-5p,
mmu-miR-758-3p, mmu-miR-132-3p, mmu-miR-27a-3p, mmu-miR-30e-5p, mmu-miR-126a-5p, mmu-miR-19b-3p, mmu-miR-297a-5p, mmu-miR-17-5p, mmu-miR-340-5p, mmu-miR-324-3p, mmu-miR-301b-3p, mmu-miR-124-3p, mmu-miR-149-5p, mmu-miR-128-3p, mmu-miR-425-5p, mmu-miR-7b-5p, mmu-miR-23a-3p, mmu-miR-136-5p, mmu-let-7b-5p

microRNA set: GO0030182 neuron differentiation
